Organism: Homo sapiens
Source: Gene Ontology annotations
Aspect: molecular function
Evidence codes: EXP inferred from experiment; IDA direct assay; IEA electronic annotation

Genes annotated directly (2):
- CYP2C9 (cytochrome P450 family 2 subfamily C member 9): enables, EXP PMID:9866708; IEA
- CYP2J2 (cytochrome P450 family 2 subfamily J member 2): enables, IDA PMID:11901223; IEA

Genes annotated directly: enables, IEA (5):
- CYP1A1 (cytochrome P450 family 1 subfamily A member 1)
- CYP1B1 (cytochrome P450 family 1 subfamily B member 1)
- CYP2C19 (cytochrome P450 family 2 subfamily C member 19)
- CYP2C8 (cytochrome P450 family 2 subfamily C member 8)
- CYP2D6 (cytochrome P450 family 2 subfamily D member 6 (gene/pseudogene))

GO term: arachidonate 11,12-epoxygenase activity
Catalysis of an NADPH- and oxygen-dependent reaction that converts arachidonic acid to cis-11,12-epoxyeicosatrienoic acid.
Identifier: GO:0008405
Synonyms: arachidonic acid 11,12-epoxygenase activity
Parent terms: is a arachidonate epoxygenase activity
